Organism: Mus musculus
Source: miEAA, miRTarBase mature

microRNAs (1):
- mmu-miR-26a-5p

microRNA set: Txnrd3
